Organism: Danio rerio
Source: Gene Ontology annotations
Aspect: biological process
Evidence codes: IEA electronic annotation

Genes annotated directly (1):
- dicer1 (dicer 1, ribonuclease III): involved in, IEA

Further genes annotated to more specific terms (27):
si:ch211-105f12.3, linc-mir30e-2, si:dkey-53i3.1, mir199-3a, si:dkey-235h8.1, si:dkey-87o1.3, tnrc6c1, ago3a, helz, ago3b, si:ch1073-172f18.2, mov10b.1, disp2, si:dkey-3h23.2, ajuba, dre-mir-124-4, si:dkey-29h14.11, si:ch211-233f10.7, mir196c, cnot7, ago2, mov10b.2, si:dkey-189a9.6, mov10a, wtip,
si:ch211-132d3.4, mir214a

GO term: post-transcriptional gene silencing
The inactivation of gene expression that occurs after transcription.
Identifier: GO:0016441
Synonyms: posttranscriptional gene silencing; PTGS
Parent terms: is a post-transcriptional regulation of gene expression; is a negative regulation of gene expression
Child terms with annotated genes: regulatory ncRNA-mediated post-transcriptional gene silencing (28)
